Set: PMC6079541-EMMM-10-e8304-s003.xls-Sig Down-SYMBOL
Species: Homo sapiens
Database: Enrichr library Rummagene signatures
Study: PMC6079541
Set type: gene sets mined from supplementary tables of open-access papers
Resource: https://rummagene.com/

Labelled down (62):
RAD51D, SPOCD1, VSNL1, SLBP, PPIL1, PTPRD, COL5A2, GGA3, FEN1, HMGB2, ARL9, NET1, CFAP141, CTNNA1, ELF4, PLEKHG4, HACD3, GMPPB, FST, SRPX, REC8, SPHK1, CLMP, CIAO2A, THBS2,
TATDN2, RAB1B, TPST1, RAB1C, SOCS2, TCTN1, FAM107B, SERPINH1, PLLP, PSMC3IP, CABLES2, LAMTOR2, MAP3K20, DNASE2, SLC24A1, ELOB, SUPT16H, DYNLT2B, CMTM3, TEAD2, DRC11, BIK, TIMP3, DLL3, INTS9,
PHYH, ACKR3, PIP4K2A, MACROH2A2, MT2A, TMEM158, ZNF395, MMACHC, MT1X, MYADM, BAIAP2L2, NPHP1
